Organism: Homo sapiens
Source: Enrichr library Jensen TISSUES
Set type: genes or proteins expressed in a tissue or cell type
Resource: http://tissues.jensenlab.org/

Genes (15):
B3GALNT1, CDH5, CLDN5, ENKUR, HAS1, HSA-MIR-942-5P, ICAM1, IMP3, OCLN, RHOA, SELE, STX1A, TJP1, TNF, VCAM1

Set: Human_brain_microvascular_endothelial_cell
